Organism: Escherichia coli K-12
Source: Gene Ontology annotations
Aspect: biological process
Evidence codes: IEA electronic annotation

Genes annotated directly (2):
- gmk (guanylate kinase): involved in, IEA
- guaA (GMP synthetase): involved in, IEA

Further genes annotated to more specific terms (4):
gpt, gsk, guaB, hpt

GO term: GMP metabolic process
The chemical reactions and pathways involving GMP, guanosine monophosphate.
Identifier: GO:0046037
Synonyms: GMP metabolism
Parent terms: is a purine ribonucleotide metabolic process; is a purine ribonucleoside monophosphate metabolic process
Child terms with annotated genes: GMP biosynthetic process (5)
